Organism: Homo sapiens
Source: Harmonizome dataset Pathway Commons Protein-Protein Interactions
Set type: interacting protein
Association: protein-protein associations from low-throughput or high-throughput protein-protein interaction data
Measurement: association by data aggregation

Genes (72):
- RPL30 (ribosomal protein L30)
- TUBB8 (tubulin beta 8 class VIII)
- IRAK2 (interleukin 1 receptor associated kinase 2)
- CPSF6 (cleavage and polyadenylation specific factor 6)
- NDUFA9 (NADH:ubiquinone oxidoreductase subunit A9)
- ZMPSTE24 (zinc metallopeptidase STE24)
- MTHFD1 (methylenetetrahydrofolate dehydrogenase, cyclohydrolase and formyltetrahydrofolate synthetase 1)
- CLEC4M (C-type lectin domain family 4 member M)
- ARMC10 (armadillo repeat containing 10)
- PRKG1 (protein kinase cGMP-dependent 1)
- HSPA1B (heat shock protein family A (Hsp70) member 1B)
- OPA1 (OPA1 mitochondrial dynamin like GTPase)
- CDK5RAP3 (CDK5 regulatory subunit associated protein 3)
- LMNA (lamin A/C)
- PRKG2 (protein kinase cGMP-dependent 2)
- FAAH (fatty acid amide hydrolase)
- NHERF1 (NHERF family PDZ scaffold protein 1)
- RUVBL2 (RuvB like AAA ATPase 2)
- MTDH (metadherin)
- LAMTOR1 (late endosomal/lysosomal adaptor, MAPK and MTOR activator 1)
- FOLH1 (folate hydrolase 1)
- NUCKS1 (nuclear casein kinase and cyclin dependent kinase substrate 1)
- UTRN (utrophin)
- ITPR1 (inositol 1,4,5-trisphosphate receptor type 1)
- ARL1 (ARF like GTPase 1)
- ALDH3A2 (aldehyde dehydrogenase 3 family member A2)
- POTEH (POTE ankyrin domain family member H)
- SRSF11 (serine and arginine rich splicing factor 11)
- FECH (ferrochelatase)
- HSPB1 (heat shock protein family B (small) member 1)
- PDIA5 (protein disulfide isomerase family A member 5)
- MME (membrane metalloendopeptidase)
- TMT1A (thiol methyltransferase 1A)
- PCNA (proliferating cell nuclear antigen)
- KBTBD3 (kelch repeat and BTB domain containing 3)
- ACTA1 (actin alpha 1, skeletal muscle)
- VDAC2 (voltage dependent anion channel 2)
- RPS23 (ribosomal protein S23)
- ATP12A (ATPase H+/K+ transporting non-gastric alpha2 subunit)
- RAP2B (RAP2B, member of RAS oncogene family)
- RPS10 (ribosomal protein S10)
- SLC16A1 (solute carrier family 16 member 1)
- MRPS25 (mitochondrial ribosomal protein S25)
- FLOT2 (flotillin 2)
- KRT10 (keratin 10)
- NNT (nicotinamide nucleotide transhydrogenase)
- SDF4 (stromal cell derived factor 4)
- HSPA8 (heat shock protein family A (Hsp70) member 8)
- ATP5MF (ATP synthase membrane subunit f)
- SACK1F (scaffolding CK1 anchoring protein F)
- INPP5D (inositol polyphosphate-5-phosphatase D)
- LONP1 (lon peptidase 1, mitochondrial)
- CNN1 (calponin 1)
- NDUFB4 (NADH:ubiquinone oxidoreductase subunit B4)
- TM9SF1 (transmembrane 9 superfamily member 1)
- IMPDH2 (inosine monophosphate dehydrogenase 2)
- EEF1A1 (eukaryotic translation elongation factor 1 alpha 1)
- MYH9 (myosin heavy chain 9)
- MRPL44 (mitochondrial ribosomal protein L44)
- RBM39 (RNA binding motif protein 39)
- FAM234A (family with sequence similarity 234 member A)
- DNAJB12 (DnaJ heat shock protein family (Hsp40) member B12)
- UBAC2 (UBA domain containing 2)
- H2AC13 (H2A clustered histone 13)
- NOLC1 (nucleolar and coiled-body phosphoprotein 1)
- NDUFA10 (NADH:ubiquinone oxidoreductase subunit A10)
- RUVBL1 (RuvB like AAA ATPase 1)
- PLN (phospholamban)
- TNPO1 (transportin 1)
- SSR4 (signal sequence receptor subunit 4)
- FAHD1 (FAH domain containing oxaloacetate decarboxylase 1)
- XRCC5 (X-ray repair cross complementing 5)

Gene list: MRVI1
murine retrovirus integration site 1 homolog. This gene is similar to a putative mouse tumor suppressor gene (Mrvi1) that is frequently disrupted by mouse AIDS-related virus (MRV). The encoded protein, which is found in the membrane of the endoplasmic reticulum, is similar to Jaw1, a lymphoid-restricted protein whose expression is down-regulated during lymphoid differentiation. This protein is a substrate of cGMP-dependent kinase-1 (PKG1) that can function as a regulator of IP3-induced calcium release. Studies in mouse suggest that MRV integration at Mrvi1 induces myeloid leukemia by altering the expression of a gene important for myeloid cell growth and/or differentiation, and thus this gene may function as a myeloid leukemia tumor suppressor gene. Several alternatively spliced transcript variants encoding different isoforms have been found for this gene, and alternative translation start sites, including a non-AUG (CUG) start site, are used. [provided by RefSeq, May 2011] (NCBI Entrez Gene Database, 10335)
Link: http://www.ncbi.nlm.nih.gov/gene/10335
